Gene class: Testis - Macrophages (cell type enriched in tissue)
Species: Homo sapiens
Database: Human Protein Atlas

Genes (36):
CD68, APBB1IP, AIF1, C1QB, C1QA, CYTH4, F13A1, FGD2, FCGR2B, MSR1, CYBB, FCGR3A, MS4A6A, ITGB2, MPEG1, LILRB4, SPI1, CORO1A, CCR1, IRF5, RGS18, LY86, NCF2, C3AR1, TBXAS1,
GPR34, TREM2, TNFSF8, MS4A7, C1QC, SNX20, FOLR2, TYROBP, IL10RA, CSF1R, SIGLEC1
